Group 2 innate lymphoid cell, Pancreas
Mus musculus, CellMarker 2.0

Cell Ontology: CL:0001069
Papers: Loss of Rnf43 Accelerates Kras-Mediated Neoplasia and Remodels the Tumor Immune Microenvironment in Pancreatic Adenocarcinoma. Gastroenterology 2022 (PMID 34973294)
Tissue: Pancreas
Condition: normal

Marker genes (5):
- Rora (RAR-related orphan receptor alpha): experiment (PMID 34973294)
- Gata3 (GATA binding protein 3): experiment (PMID 34973294)
- Areg (amphiregulin): experiment (PMID 34973294)
- ILC2: experiment (PMID 34973294)
- Il5 (interleukin 5): experiment (PMID 34973294)
